Organism: Saccharomyces cerevisiae S288C
Source: Alliance of Genome Resources disease annotations
Evidence codes: IEA electronic annotation

Associated genes (1):
- YPT7 (Rab family GTPase YPT7): implicated via orthology, IEA based on RAB7A (Hsa), Rab7 (Mmu)

Disease: Charcot-Marie-Tooth disease type 2B
A Charcot-Marie-Tooth disease type 2 that has material basis in heterozygous mutation in the RAB7 gene on chromosome 3q21.
Identifier: DOID:0110159
Synonyms: Charcot-Marie-Tooth disease, autosomal dominant, type 2B; Charcot-Marie-Tooth disease, axonal, Type 2B; Charcot-Marie-Tooth disease, neuronal, Type 2B; Charcot-Marie-Tooth Neuropathy, Type 2B; CMT 2B; CMT2B
Parent terms: is a Charcot-Marie-Tooth disease type 2; is a autosomal dominant disease
